GO term: Lewis x epitope biosynthetic process
Species: Sus scrofa
Database: Gene Ontology annotations
Description: The chemical reactions and pathways resulting in the formation of a Lewis x epitope, a trisaccharide (beta-D-galactosyl-(1,4)-[alpha-L-fucosyl-(1,3)]-N-acetyl-beta-D-glucosamine) expressed on several glycolipids, glycoproteins, and proteoglycans of the nervous system. The related Lewis x epitope is formed by alpha(1,3) fucosylation of the N-acetylglucosaminyl residue of a type 2 histo-blood group antigen precursor disaccharide.
Identifier: GO:0106402
Parent terms: is a carbohydrate derivative biosynthetic process
Aspect: biological process
Evidence codes: IEA electronic annotation

Genes annotated directly (1):
- FUT9 (fucosyltransferase 9): involved in, IEA
